GO term: autophagy cargo adaptor activity
Species: Arabidopsis thaliana
Database: Gene Ontology annotations
Description: The binding activity of a molecule that brings together a cargo, targeted for degradation via autophagy, to a phagophore.
Identifier: GO:0160247
Synonyms: autophagy adaptor activity; selective autophagy receptor activity
Parent terms: is a protein-macromolecule adaptor activity
Child terms with annotated genes: autophagosome-membrane adaptor activity (1)
Aspect: molecular function
Evidence codes: IPI physical interaction

Genes annotated directly (2):
- ATI1 (mesoderm induction early response protein): enables, IPI with MSBP1 PMID:33487099
- ATI2 (mesoderm induction early response protein): enables, IPI with MSBP1 PMID:33487099

Further genes annotated to more specific terms (1):
- BI1 (BAX inhibitor 1)
